# palmitate biosynthesis

Organism: Saccharomyces cerevisiae
Source: YeastCyc, ConsensusPathDB

Genes (5):
- FAS1 (tetrafunctional fatty acid synthase subunit FAS1)
- ETR1 (enoyl-)
- FAS2 (trifunctional fatty acid synthase subunit FAS2)
- HTD2 (hydroxyacyl-thioester dehydratase HTD2)
- OAR1 (3-oxoacyl-)
